# abnormal immune system physiology

Organism: Mus musculus (genes given as human orthologs)
Source: Harmonizome dataset MPO Gene-Phenotype Associations
Set type: phenotype
Association: gene-phenotype associations from phenotyping studies of knockout mice
Measurement: association by various assays depending on phenotype

deviation from the normal function of the immune system (Mammalian Phenotype Ontology, MP_0001790)

Genes (1817):
IRF7, ADH5, CLEC10A, CABIN1, SGCA, APLF, MERTK, ASTE1, MAN2A1, SFN, KSR1, TAP2, ESR1, CD83, SPTB, JAM3, PRNP, GZMB, IDO2, ARHGAP15, BCL6, HAVCR2, CXCL12, LEP, FLG,
MAVS, PKHD1, LHCGR, S100A9, RIPK2, TP63, TYROBP, EPHB6, IL33, SIRT6, CD3E, IRF3, CTSD, TNFRSF9, IL23R, SKAP1, HEG1, SWAP70, PBK, ZNF318, GOLM1, REL, GHRHR, POLM, CCAR2,
GUCY2C, KDM8, NR1H4, PTX3, SCARA5, VAMP8, MUC19, CHSY1, CTC1, SUCO, CEBPA, ARID3A, NOD1, ICAM1, COMP, FFAR2, MYCL, NPY1R, SLC9A4, RUNX1, ALOX5, FAH, IL5, CCR5, DNMT3B,
DST, STK17B, IGHD, PPM1D, ST3GAL6, ANGPTL2, ACTN4, TNFSF13B, SLC39A5, CFH, CFB, HPGDS, CNR2, REV1, RUVBL2, MYO1F, TTN, CRP, GUCY1B1, GPX1, CD44, PLG, CD47, FGF7, CSPG4,
MAP3K8, APBA3, BHLHE41, MALT1, CCL1, IFNLR1, BCL10, GLB1, SOX2, HLA-DOA, WAS, GAD2, JUND, PLIN2, IL6, ST8SIA1, BST2, INHA, RHOH, BCR, HYAL1, RASA1, IL2RA, LECT2, OLR1,
BRD2, NR1H2, NFKBIZ, GBP5, CACNA2D2, UNC13D, TUB, PGAP3, PNP, SPN, SYVN1, NCAPH, GHRH, CUX1, HCLS1, TNFSF4, RAP1A, NLRC5, SETD7, SIT1, LRIG2, SMAD7, MXI1, TRPM2, HTR3A,
CD1D, PTGS1, MPP1, CLEC6A, CXCR2, DUSP10, KLF15, FOXO3, CASP9, HSF1, IL23A, LCK, IL36R, CD40LG, SIGLEC1, TERF2IP, CNPY3, OCA2, CCND3, DEFB1, TNFAIP6, CDH5, LRRK2, CYBA, ST6GAL1,
CC2D1A, TINF2, TPP2, IL22, NFE2, GPR65, PML, TSC22D3, RAPGEF3, RAG2, STAT2, RELB, PELI3, ACSL3, TKTL1, MIF, MMP10, ZEB1, LTB4R2, PLEKHM2, CLIC4, PTGES2, TMEM79, GADD45B, TNFRSF14,
DBNL, VTCN1, SORT1, CD81, CUZD1, GLT8D2, PVR, CHI3L1, LY75, CPN1, CHRM1, SPI1, SFTPC, VSIG4, TBK1, BIRC6, SNAI2, MIR223, CD200, TBC1D23, ERO1A, ABCC4, PLAUR, PRKAR1B, C5AR1,
MEFV, PTPRZ1, PLA2G3, B3GNT5, TECPR1, CD99, GCNT1, RXRA, CTTN, RABGGTA, SSBP2, STAT6, HDAC6, PADI2, P2RY6, TICAM1, EIF2AK4, CREB3L3, ATG16L1, SFTPA1, LYVE1, MMP7, DTX1, RASSF1, RHBDD3,
PRMT8, CD72, PSAP, CD276, CBY1, ZBTB46, ISL1, ITPKB, PCNA, TLR4, LRRC4C, CD55, AQP4, DHX58, SLC19A3, ZFP36, SHARPIN, NFKBIA, MILR1, CASP4, GPRC5A, TGFA, DDIT3, IL31RA, PDLIM2,
TNFSF9, BIRC2, PNLIPRP2, HNRNPLL, SQSTM1, SLC12A1, TRAFD1, BATF3, TNFSF10, STK36, RIF1, NAGLU, ARHGDIA, PLCB2, RNASEH2B, IFNGR1, TRAF2, TOLLIP, CD5, IL18RAP, XDH, PRKCB, IRAK1, TMPRSS2, TRPV2,
NIPAL3, SLPI, CEBPG, GADD45A, UBE2N, FGFR1, SNCA, PLA2G5, STEAP3, SPON2, PTPRC, KCNE3, JAK3, KPTN, STAT5A, F2RL1, STARD13, TIPARP, REG3G, MAPK8, ADCYAP1R1, IL20RB, LRFN2, CD69, CADM1,
DUSP4, BLOC1S3, CLPP, MST1, MAP3K2, MAGED1, SBNO2, CDH17, FOXP3, MRC1, PRDM1, NLRC4, BCLAF1, CD37, BBX, PACSIN1, HIF1A, IL12A, IL21, GZMA, SMTN, XPA, PLA2G10, BIN3, YIPF6,
TPSAB1, ABCB4, CD19, ELF4, ESR2, SERPINE1, IL12RB2, PAX5, CD22, PKN1, ANK1, CCL24, CSF2RB, HCST, IFIT2, PLXNA1, IL17RB, LCN2, LTB4R, PPBP, FUS, B3GNT2, ESAM, RASGRP3, LTC4S,
TWIST2, GPR84, CD36, ITFG2, TNS1, TCF7, MAPK14, ERN2, TCF12, CD7, CR2, NPC1, IL10RA, CDKN1A, MIER1, USP25, ICOS, SARM1, PPP1R13B, CASP2, CSF3, MAP3K1, SIGIRR, PTGIR, APP,
XCL1, HLA-DQB1, NCF1, BAHD1, C5AR2, ZBTB7B, CCL11, NLRP6, AHNAK, CD300A, PAX7, SSTR4, CFTR, TBXT, BATF, SGMS2, KRT1, GFUS, TYK2, CNTF, ADGRE5, RC3H2, TACR1, ZNF148, TSLP,
TP73, SAMD9L, CFD, SYK, BANK1, APOBEC3B, TNFRSF21, CX3CR1, ARG1, THRB, TIGAR, EVL, MDN1, PDCD1LG2, IL25, CERS3, LIMK2, EPHA1, DOK1, WIPF1, BMPR2, COX4I2, CTSS, IRS1, SLAMF7,
PRDX3, GSTZ1, BRCA2, LYN, CD4, SRA1, NCR1, KMT2E, FADS2, PRKCQ, FCER1A, CLEC5A, MDC1, CLEC9A, MS4A2, CBLB, HTR2C, GNB1L, TFF3, FLT3, C4A, CSTB, MARCHF1, GJA1, MGAT2,
GNA11, FGL2, FOSL2, CCR8, C3AR1, HAMP, RPL38, EREG, ATP7A, TRIM21, PGM3, FLOT1, ERCC1, MRE11, HLA-DMA, E2F1, NRP1, ULK4, AHR, CD2AP, CR1L, LTA4H, PIK3AP1, CD79B, AIRE,
CD180, KIT, RIPK3, IL13, PRAP1, NOS1, MST1R, PIM1, EGR1, CYP7B1, MTAP, ARHGEF6, SIRPA, TNFAIP3, IL1A, ACKR1, RETREG3, LARGE1, TK1, TRADD, DLG2, ADORA2B, GAP43, FLT1, CXCL6,
FCMR, ENTPD5, AQP9, IRF9, CSF2, GPR34, PTGER3, OSTM1, HLA-G, TREM2, IL15RA, LAT, ZC3H12D, CNMD, PPP3CB, LEPR, PTGER1, SPPL2A, RSAD2, IDO1, FCER1G, ANXA6, NUP98, DTNBP1, LAT2,
BAD, TRAF3, EDNRB, ITGB7, KDM6B, LBR, SIAE, APPL1, IBTK, CAMP, ACAN, RFTN1, TNFSF8, THRA, NGFR, GPSM3, CD109, NOS2, RC3H1, OPRM1, CCR4, CD40, MYO7A, BACH2, SPHK1,
SLC2A9, SLAMF1, NRTN, MMP19, CYLD, CCL5, B2M, ADCY9, GCNT3, PIK3CD, CXCL10, MTUS1, CYSLTR2, SLC16A2, SATB1, CHD7, TBX21, TNFRSF1B, KCNJ8, FPR2, BCL6B, MAP4K3, MEN1, SELP, CERS6,
GATA3, CLNK, IL17F, APRT, KLF13, HSD17B11, BPIFA1, CYS1, MYD88, GDNF, NFKBID, CD14, F2R, F2, PGLYRP4, CD86, IL13RA2, TNIP2, SLC22A4, DAAM2, PON2, PDCD4, MEP1A, GGT5, NR1H3,
DPCD, SELL, HSPG2, SEMA3A, RRAS2, ADAM17, ID3, TNFRSF18, TLR1, IL1RAP, ABL1, LBP, TLR6, AOAH, IL17RC, CLCN7, TRPA1, ITGA9, MEP1B, SOCS1, SRC, PLA2G15, GBP2, CFAP36, CSF1R,
DOCK3, IL2, KCNA1, XRCC6, TLR5, SPARC, AGT, DKC1, NF1, MMUT, BMF, LILRB3, GLIS2, PTGES, NCKAP1L, DNAH5, PDE7A, CSF1, LTBP4, CCR2, COL13A1, VPS54, TLR2, SLC40A1, TIPE2,
CTNNB1, MASP2, PIM2, BRCA1, TRAF3IP3, NLRC3, ETS1, IL17C, LORICRIN, MSTN, SEMA4B, MATN3, STX11, STIM1, LAMA2, MARCKSL1, LIF, PRKCH, CBX5, TPX2, IL5RA, TIMP3, TNFRSF25, MET, INS,
EFNB2, OXSR1, TGM2, FHIT, LY86, IKZF1, CBFA2T2, FSCN1, CACNB3, NLRP3, ADAM8, SH2D1A, NR2C2, IKBKE, SOCS3, BBC3, DSG4, ERAP1, CDK6, GRB2, S1PR5, STUB1, CD5L, LTA, SERPINB4,
SMAD9, MASP1, CD244, CHD2, PSMB10, EBI3, FMOD, PRKAB1, IL1B, PTPN2, CYBB, RFX5, MAP3K4, SERPINB9, NPR1, FLT4, SLC4A2, CEBPB, CLK1, IL22RA2, RNASEL, CD8A, FCGR3A, PPARGC1A, ADIPOQ,
RORC, PTPN6, LSP1, SPDEF, SLC11A1, FIGN, MEPE, FCER2, FKBP11, LYZ, MADCAM1, ABCG1, MOG, SLC29A3, STING1, GPR68, TDRD7, TP53INP1, ITK, ADRB2, FOXO1, IRF5, IFNE, FCGR2B, PINK1,
GAPT, USP4, EXO1, PAWR, BBS4, TRAF5, C8orf44-SGK3, RASSF5, PIAS1, TLX1, GPR132, MMP2, ENTPD7, SERPINB1, FBXO7, LYST, OXGR1, HABP2, CBLIF, AKR1A1, CTSB, TNFSF14, LTBR, PDPN, GNPTAB,
CHRNB2, ING1, GPR21, SLC5A2, ST14, PLA2G2D, WT1, SALL4, CD79A, CLCN3, DLL1, AP3B1, ZFPM1, MC4R, RASGRP1, RORA, MDM4, NEDD9, DHRS4, CNN2, PYCARD, NFIL3, TANK, ATM, PUS7L,
EEF1A2, FBLIM1, PRKDC, SNX5, CAPN1, RABGEF1, IKZF3, RAPGEFL1, WWTR1, NAMPT, FOS, LTB, PARP1, TNFSF13, BLNK, PTK2B, WWOX, IL2RB, CDH1, PSIP1, HRG, NOD2, MMP1, CD8B, XPR1,
PGR, BCL2A1, MPG, COMMD3-BMI1, PRDX1, CASP12, TNFRSF4, SUCNR1, SDC1, CCDC171, RAD50, RUNX3, MPO, CD207, CD93, IFITM3, IL9, ZC3H12A, FPR1, CEBPE, PDSS2, PRKCG, SYT7, MITF, TFF2,
RGS3, ANXA1, PPP3CA, EBAG9, MTOR, SLC26A1, TNFRSF13C, LAMB2, DLK1, SEMA4A, ING4, CD226, USP18, TLR8, ADCYAP1, CPB2, PSMB11, PIK3R1, ADORA2A, MGAT5, MCAM, PSTPIP2, SCARF1, IL13RA1, CIITA,
EFS, UXS1, PLA2G4A, MIR122, CYTIP, TTLL1, FTO, IL33R, SELE, CRH, OTC, PRG2, MIR142, PTPN9, APCS, TOP3B, EBF1, SCD, CYTL1, CD27, NTAN1, GNAI3, PTN, SASH3, AIF1,
NLRX1, CORO1A, SPP1, BLMH, BGN, APEX2, HSPA1B, CXCL9, GALC, PCGF2, ELOVL3, MMP14, HRH3, FUT2, ENPP1, IGFBP1, LIG1, TGFB1, CLEC4E, IRF2, COL1A1, CCL17, TWSG1, AGER, MIR140,
PPARA, ANXA5, PIP5K1B, DOCK2, TBXAS1, MAF, GPR55, ACOT11, PSTPIP1, ARL3, IL4R, SPIC, RGS2, ACE, RNF128, PLEC, AQP12A, TNFSF11, CXCL13, CASR, PRMT2, UNG, AGPAT2, RO60, POSTN,
HRH4, GBA2, ROCK1, IL18R1, GON4L, RNF19B, ATF2, PSMB9, SH2D1B, SLC7A9, GLMP, IMPDH1, WRN, RBL1, CD28, PDE4D, P2RX7, NFKB2, ATG9A, TOMM5, IL1RN, SPRED1, IL6R, PDCD1, PFDN1,
SEMA4D, HYDIN, CLCN2, SERPINA6, MBP, CISH, TRAF1, SPIB, LIG4, NFKBIE, COL4A3, ACVR1, FERMT1, CH25H, CLU, SRXN1, SKIL, NFKB1, POMT1, GSTA4, CRLF2, ZBTB32, MECOM, SAC3D1, IL36RN,
PRKCE, FBN1, IKBKB, CBS, NEIL3, NHEJ1, IL15, NPHP3, ADGRE1, DICER1, CXCL16, SH3BP2, TGFB2, ACKR2, SMG1, HR, TREX1, TNFRSF1A, XCR1, EDIL3, THBD, IFNGR2, CCNE1, NBN, SLC37A4,
KCNN4, MAP4K5, DNASE1, HIVEP3, IRF8, MDK, SLCO2B1, FAIM, SYCN, HEXB, IL27, WDR83, PKD1, HAX1, TRIM27, IFIT1B, BAG4, SLC3A1, CHST4, MX1, ABCC1, MAPK3, FGR, NLRP1, SIGLEC9,
BTLA, STK4, MT-CO1, CD247, HSP90AA1, MT-ND2, AKAP13, SIRT3, FGFR3, STK10, BMX, TFPI, ERRFI1, ZBTB7A, COL4A5, SOD3, PLCD1, POU2AF1, RNF8, DGKZ, CD84, CERK, CCR1, ARHGEF2, MAP2K3,
SLC30A4, ID2, RAG1, HOXC4, RAC2, EYA4, ARHGEF5, DUSP2, TAX1BP1, CD300LF, SH2B2, DCK, CMKLR1, C1QTNF3, NSMAF, SIGLEC10, MARK2, TBX1, ADAMTS13, CHRNA3, BAZ1B, IGHM, MAPKAPK2, BBS12, NDRG1,
TXNIP, CLEC1B, PROX1, ICOSLG, SCARB1, ELANE, RGS1, CD274, MYH4, MUC5AC, FCAMR, XRCC5, COMT, ACP1, S1PR3, PARG, PTTG1, DCLRE1C, PECAM1, G6PC2, MIGA2, STX2, KLF5, CXCR3, DEF6,
IKBKG, POLG, TET2, STAT5B, GRK6, GBP3, ASGR1, IFNG, UBD, UCP2, CCR3, PTGER2, ARID5A, IL27RA, USP21, MR1, BCL2L1, KLRK1, PTPRN, MMP12, CBL, MLKL, INPP1, TP53, PELI1,
TIMD4, CD300C, NLRP12, ILF3, LAG3, IFNB1, CAV1, S1PR1, LGALS3, TOM1L2, IFT80, BST1, PLD2, FYB1, POLB, SAMHD1, CROCC, MCOLN1, SERPINC1, GALNT1, MSR1, ALS2, HSPB8, GPR15, DMBT1,
MTSS1, ARIH2, MXD1, PGLYRP2, NEDD4, TRPM4, NPAS3, LGMN, REN, MBTPS1, CARMIL2, CPA3, ENPP2, PKP3, AKAP12, COL11A1, CHRNA7, HMOX1, UBE3B, IFITM1, PITX3, TAPBP, MARCHF7, RIPK4, STAT4,
LMNB2, ECM1, PTGER4, MC3R, RIGI, TLR7, GIT2, TRIP10, RGS13, POMC, ARID5B, CD33, HIC1, CCR10, PRKD2, IL3, ACKR3, TNFRSF10A, CXCR5, NOTCH1, PCTP, A2M, ALOX5AP, AVPR1A, JDP2,
DCN, GPR183, CXCR4, FOXC2, ADORA3, IL12RB1, PKNOX1, SLC7A2, NR5A2, TLR3, CYP11A1, GIMAP1-GIMAP5, MMP28, TNFSF15, ABCA1, TICAM2, TUSC2, MYBL1, RCAN1, OASL, NMU, CTSE, BMAL1, PPARD, RHOG,
EIF2AK2, EDA, NME2, NCEH1, ALOX15, SFTPD, FOXQ1, ADAMTS5, PTPRCAP, CDKN1B, ACP5, DMTF1, FLT3LG, CDKN2A, SGCB, APOE, PGF, ITGAL, SCTR, STXBP2, HVCN1, TXK, FES, PEX7, BCL2L12,
CD80, LRIG1, LDLR, GNAI2, TAP1, NCOA5, PPARG, CACNB4, IL6ST, POLQ, VAV2, SERTAD2, CARD11, TP53BP1, IL17A, SMPD1, C1GALT1, KLHL6, PIK3R5, TNS2, PLEKHG1, GATA5, PLA2R1, DOCK8, FBXO11,
INPP5D, PIP, EEF1E1, TXNDC2, GSTK1, DAPP1, PCSK1, SH2D2A, RASA4, AIMP1, CFP, TRPV5, TNFRSF13B, HSH2D, EPCAM, ST3GAL4, MGAT5B, CBX1, MAN2C1, GNE, CHIT1, SUMF1, CCR6, TRIB1, BCL11B,
PLAC8, TNFRSF12A, MARCO, POLH, IGHG1, NDST2, CBX2, NINJ1, HOXA5, STAT3, MIR155, GPX7, MMP8, PSME3, SLC9A2, FYN, CGAS, IGKC, TP53BP2, MCL1, KRT10, ANTXR2, IRAK3, MDM2, HAVCR1,
MYO6, CERT1, DOK2, CDKN2C, PLCL2, KIF27, COL9A1, FGG, CAPG, BCL2, ZBTB1, PRKCD, LCP1, RAB27A, RNF168, SERPINE2, DMD, BMP5, E2F3, ITGB3, SEC23B, BMP8A, NR3C1, C1QBP, NCF4,
TPI1, MUC2, PAPSS2, TCF4, B3GNT6, HPS1, IL7R, IL9R, COPS6, NCOA3, WDR1, JMJD6, JAK1, ITGA6, TNFRSF11B, TTC7A, MAP2K6, CD74, TRPV1, DKK3, ITGB2, AZI2, TRPM7, NKX2-3, FCN1,
TBC1D10C, LITAF, FAS, PREX1, SELPLG, REV3L, SGPL1, MMP9, BDKRB1, GRAP, AGR2, VWF, CEACAM1, MAP7, MSH2, CRIM1, SIRT7, CYSLTR1, CTSG, PEX3, MARCHF5, IL21R, CCN3, AICDA, IL2RG,
OCLN, TIA1, VEGFC, MYO1G, LRRK1, ARRB2, CSF3R, FCGRT, PTPRE, GABPB2, LGR4, LPAR2, ASXL1, SIGLEC8, LUM, NLRP10, THBS1, IRF4, PIGR, GAST, NFKBIB, CTSV, ITGAM, AK7, HRH1,
PILRB, B4GALT1, ARHGDIB, NEIL1, ICAM2, DCLRE1A, PLAU, PTAFR, BID, FCRLB, CMA1, KAT14, CACNA1C, FGA, PDE4B, GSK3A, MAP4K1, OMA1, IFNAR2, PRAM1, PARL, BLM, STAT1, PGLYRP3, FNIP1,
FLI1, PPIA, NIPBL, ENTPD1, SPHK2, CD200R1, LGALS1, GIMAP4, IFT38, LCP2, CCRL2, DIAPH1, MPZL3, CHUK, LIPA, PGLYRP1, ACKR4, MAT1A, CD151, TERC, JCHAIN, GZMM, TNIP1, SLC35C1, RGS16,
RASGRP4, CD38, INHBB, TNF, E2F4, HLA-A, CCKBR, HPS5, KIF1C, EIF2B2, HLA-DQA1, VDR, PLP1, IER3, TLR9, BRAF, IL16, LAMC2, TRAF3IP2, ARHGEF1, PDX1, IRF1, TNFRSF8, LGALS3BP, SMAD3,
LAPTM5, TRAF6, TIMP1, ADPRH, BTK, SYTL1, CD3G, CLCA1, SPTA1, CASP3, BIRC3, ADA, NFATC2, AQP3, ASH1L, STIP1, HSPB1, MME, NDFIP1, HTRA2, ZAP70, BCL3, GNAS, PPT1, P2RX4,
GCA, IGLL1, SLAMF6, RAD23B, IRAK4, DUSP3, LY96, KIFAP3, PRF1, FCGR1A, ORAI1, PANX1, PERP, ANPEP, SKAP2, CD70, IRAK2, RHBDF2, IL34, PTPN22, IL18, MIR210, GPC3, AOC3, LILRB4,
GATA1, ANKH, CLEC4F, ITGA4, PIK3CG, AMPD3, BATF2, DONSON, CHRNA4, CLEC7A, HLA-E, KITLG, MPL, CRY2, LAX1, MFGE8, IL17RE, APOA4, HNRNPD, PRPSAP2, PHYH, PSME2, RPL22, CCDC86, ADAR,
TRAF4, PILRA, SCP2, CCL13, KERA, IL17RA, DSC1, CCR7, NEDD4L, FARP2, C5, F8, GHR, SLC15A4, FOXP1, BSG, PLCG2, GSN, PMS2, BHLHE40, CD68, SAMSN1, UNC93B1, ANXA7, IL12B,
MUC5B, NFATC1, FASLG, IFIH1, CRTAM, ATP11C, CREBBP, HCK, MYO9B, CTSK, RASGRF2, NOS3, RELA, KHSRP, IFNAR1, OLFM4, TIRAP, GFI1, TMEM109, RIOX2, SIRT1, PTGDS, TESPA1, PIK3C2A, FCRLA,
TCIRG1, FCGR2A, SOX13, ITGB6, CLEC4G, LY9, MIR150, RBPJ, VIM, MMP3, MAPK9, PSMB8, MYC, FUT4, CHST2, TRIB3, MFSD8, LAIR1, VIPR2, NPC2, MTA3, SH3PXD2B, GADD45G, A4GNT, VIP,
ICA1, IL22RA1, KRT8, FASTK, CCBE1, SLC7A11, DCSTAMP, PXDN, ITGAX, LGALS9B, S100A4, DUSP1, ELF1, CARD9, ACOX1, CAMK2G, GAB2, PTGDR, LIMD1, MAP3K14, PTGS2, PKLR, SH2D3C, PLAT, OSMR,
MMP24, PHEX, POU2F2, PARP14, G6PC3, SELENOK, PAK1, UMOD, C3, VAV1, TGIF1, PROC, F3, CEBPD, CLEC4D, MCPH1, GRN, AIM2, BCL2L11, CTSC, UOX, DSG3, C1QA, IL10RB, MTA2,
PTPN13, ALMS1, NFATC2IP, TBXA2R, MYH9, TREML1, MPZ, CD48, SYNE1, NBR1, BUB1B, SHCBP1, THEMIS, LTBP3, RAMP1, NFE2L2, MS4A1, IL10, UACA, IL4, IFI30, SLAMF8, PADI4, INCA1, ADM,
ATF3, ITGAD, IDUA, HMGN5, SLC2A4, TOB2, E2F2, DRD2, BLOC1S6, PAX6, ANKRD2, ASGR2, RETNLB, NFAT5, F11R, MYSM1, TNFSF12, TRPV3, FUT7, TSPAN32, CBX4, S1PR2, PTGDR2, FOXN1, SOCS2,
CTLA4, SELENOP, TIGIT, IL1R1, SPEF2, FADS1, SPNS2, DGKA, SUV39H1, TIE1, OTUD7B, APEX1, TOX, CYBC1, H2AX, CCL3L3, GRHPR

Link: http://www.informatics.jax.org/searches/Phat.cgi?id=MP:0001790
